# CEBPD (CCAAT enhancer binding protein delta)

Organism: Homo sapiens
Source: ChEA3 tissue library, breast
Content: genes co-expressed with the factor in samples of this tissue

Co-expressed genes (300):
CEBPB, C11orf96, TNFAIP2, CDC42EP5, RBPMS, RASD1, SAT1, FAM20C, SAA1, NDRG2, EDNRB, MMP3, ZFP36L1, C1RL, SERPINA3, SAA2, PHC2, DEPP1, C1R, CCL2, ARRDC3, HMOX1, MEDAG, KLF9, KDR,
PXDC1, SELENOM, FIBIN, KLHL21, AKR1C1, RNASE1, RPS6KA2, PDLIM4, PLPP1, PDGFRA, SERPING1, YBX3, PDK4, CD93, TACSTD2, IRX1, STAT3, NNMT, NID1, STX12, WTAP, PDGFRB, KIT, SH3PXD2B, TLR2,
SPON1, GEM, SPARCL1, ETS2, SLC28A3, TAGLN, CRISPLD2, CYP27A1, CYGB, COL6A2, SGK1, FMO2, BCL6, TNFRSF1A, GAS1, RCAN2, FBXO32, TMEM204, ADAMTS4, SRPX, LTF, C1S, ADGRL4, DENND2B, CYYR1,
MMP2, FTH1, IL1R1, NFKBIZ, WFDC2, RHOQ, GALNT15, SOD2, PLPP3, CCL28, ACVRL1, PLVAP, DENND5A, FNDC4, FOSL2, RELB, DUSP1, CXCL16, JUN, SERPINF1, ZFP36L2, SLC34A2, PNRC1, CLDN8, APOLD1,
MYL9, RHOJ, RGCC, COL6A1, IFNGR2, FBXO2, USP53, DCN, NTRK2, GSN, PLA2R1, TSHZ3, DAPK3, NGFR, IFNGR1, ZFP36, PECAM1, GNA11, C1QTNF1, S1PR1, HYAL2, PLSCR4, EVA1C, MTUS1, KCTD12,
NCOA7, NCK2, IL34, SUSD6, CITED4, NEURL3, IFITM3, KRT23, ZNF358, CRYAB, PLIN2, TICAM1, TBX15, SAA2-SAA4, UBXN6, SAV1, IL4R, ITPKC, TRABD2B, MRAS, ADAMTS5, PGF, GIMAP8, ARHGEF40, RGL1,
HIC1, COL4A2, TGFB1I1, ECSCR, SRPX2, CLDN5, VSIG4, H1-10, BHLHE41, MT1X, MMP7, DAB2IP, SELENON, PDE4B, GIMAP1-GIMAP5, BCL6B, CDC42EP1, GPX1, FCGRT, CCL14, CSNK1G2, LAMA2, VWA1, TRIB1, SBNO2,
ZYX, PI3, LHFPL6, GYPC, BCL3, EPAS1, CD81, SPRY1, DLL1, CSNK1E, FBLN5, SIRPA, FLT1, PIM3, PROM1, PCOLCE, BBOX1, CNRIP1, LIFR, TGFBR3, MAFB, TWIST2, SOCS3, CHI3L2, C1QC,
PLEKHG1, IRS2, TMEM165, MMP19, PCDHGC3, DEFB1, FZD1, SESTD1, ZDHHC1, SPSB1, RP11-211G3.2, MFGE8, EGFLAM, CD34, ZBTB47, CX3CL1, PIGR, PDZRN3, ANGPTL2, RUNX1, LIF, CD14, RCN3, H6PD, ABL1,
NFIL3, PIK3R1, PLEKHM2, ADAM33, ATF3, RCAN1, NUCB1, LMOD1, TMEM51, FAM20A, LDB2, SKI, CYB5R2, EMILIN1, COL15A1, LPAR6, GJA4, GBP2, PELI1, A4GALT, DLL4, PLEKHA4, RNASE4, GPR4, RAB11B,
MEX3D, EMP1, NBL1, TXNIP, ZCCHC24, TRIM47, SVEP1, MGP, ARHGEF25, KDM6B, PRRX1, MPZL1, ZNF219, ISM1, LAMB1, EVA1B, MVP, MFAP4, LHFPL2, CCL8, SYNM, THBS2, BIN3, CD59, TBX3,
HGF, ADAMTS2, ENG, CALD1, CLEC14A, BDH2, TMEM119, FBLN1, KLF6, CTSK, CSRP1, LYVE1, COL4A1, SOSTDC1, SORBS3, C1QTNF5, CDH5, MGAT1, FGF7, MYH9, RASIP1, TYMP, ANXA11, JCAD, KRT15
